Organism: Homo sapiens
Source: Harmonizome dataset GeneRIF Biological Term Annotations
Set type: biological term
Association: gene-biological term associations from literature-supported statements describing functions of genes
Measurement: association by literature curation

Genes (10):
GH1, PRLR, ERBB2, PRL, PTH, LPL, STAT5B, CYP2D6, DRD2, INSR

Set: hyperprolactinemia
An acquired metabolic disease that has_material_basis_in the presence of abnormally-high levels of prolactin in the blood. (Human Disease Ontology, DOID_12700)
